HS+LS_3min_LPS vs ctrl_RAW264.7_macrophage (Mouse) [20222745]
Mus musculus (genes given as human orthologs), Harmonizome dataset SILAC Phosphoproteomics Signatures of Differentially Phosphorylated Proteins for Drugs

Study: PMID:20222745
Set type: drug perturbation
Association: protein-drug associations by differential phosphorylation of protein following treatment of cells with drug
Measurement: protein phosphorylation by SILAC

Increased phosphorylation (79):
CDK13, MYBBP1A, GSK3A, HACD3, CDK18, RIPK2, JUN, CFL1, RPL18, EIF3C, PELP1, DPF2, PUM2, ARHGEF2, PRKAB2, BCKDK, TANK, PRKCA, MAP3K20, LYN, STUB1, MNAT1, EIF2B5, MAPK1, SNRNP70,
PRKAA1, RRM2, HSP90AA1, RAVER1, PRKCD, PRKAR1A, STK3, RPS3, WHR1, EDC4, PKN2, STK10, CAMK2D, ARHGEF7, CAD, CDK16, UBR4, MAP3K2, POLD3, MYO9B, HNRNPC, TK1, HSPH1, CDK4, TRIM28,
AAK1, CSNK2B, RBM39, UVRAG, CDK17, RPS6, STK4, MAPK3, ZC3H18, LARP1, BMP2K, GSK3B, UBL7, CANX, SMN1, CDK2, DOCK2, PRKAB1, SLK, GNL3, CCNK, C2CD5, TCP1, CHEK1, CDK12,
HNRNPH2, VAMP4, CLTC, CCNE1

Decreased phosphorylation (6):
- AP2A1 (adaptor related protein complex 2 subunit alpha 1)
- CCNC (cyclin C)
- IKBKE (inhibitor of nuclear factor kappa B kinase subunit epsilon)
- MAPK8 (mitogen-activated protein kinase 8)
- PDXK (pyridoxal kinase)
- PIK3C3 (phosphatidylinositol 3-kinase catalytic subunit type 3)
